Organism: Homo sapiens
Source: Harmonizome dataset COMPARTMENTS Curated Protein Localization Evidence Scores
Set type: cellular component
Association: protein-cellular component associations by integrating evidence from manual literature curation
Measurement: association by literature curation

Genes (19):
MRPS17, KGD4, ZNF713, MRPS21, MRPS22, MRPS24, MRPS26, MRPS28, MRPL42, MRPS18C, MRPS9, MRPS16, MRPS15, MRPS18A, MRPS18B, MRPS33, MRPS11, MRPS35, MRPS31

Gene list: mitochondrial small ribosomal subunit
The smaller of the two subunits of a mitochondrial ribosome. (Gene Ontology, GO_0005763)
